# protein-L-histidine N-pros-methyltransferase activity

Organism: Bos taurus
Source: Gene Ontology annotations
Aspect: molecular function
Evidence codes: IBA biological aspect of ancestor; IEA electronic annotation; ISS sequence or structural similarity

Catalysis of the reaction: L-histidyl-[protein] + S-adenosyl-L-methionine = N(pros)-methyl-L-histidyl-[protein] + S-adenosyl-L-homocysteine.

Genes annotated directly (2):
- CARNMT1 (carnosine N-methyltransferase 1): enables, IEA
- METTL9 (methyltransferase 9, His-X-His N1(pi)-histidine): enables, IEA; ISS; IBA

Identifier: GO:0106370
Parent terms: is a N-methyltransferase activity; is a protein methyltransferase activity; is a S-adenosylmethionine-dependent methyltransferase activity
